Organism: Bos taurus
Source: Gene Ontology annotations
Aspect: biological process
Evidence codes: IEA electronic annotation

Genes annotated directly (2):
- VNN1 (vanin 1): involved in, IEA
- SFPQ (splicing factor proline and glutamine rich): involved in, IEA

Further genes annotated to more specific terms (1):
FBXW7

GO term: positive regulation of oxidative stress-induced intrinsic apoptotic signaling pathway
Any process that activates or increases the frequency, rate or extent of an oxidative stress-induced intrinsic apoptotic signaling pathway.
Identifier: GO:1902177
Synonyms: positive regulation of intrinsic apoptotic signaling pathway in response to oxidative stress; up regulation of intrinsic apoptotic signaling pathway in response to oxidative stress; up-regulation of intrinsic apoptotic signaling pathway in response to oxidative stress; upregulation of intrinsic apoptotic signaling pathway in response to oxidative stress
Parent terms: is a regulation of oxidative stress-induced intrinsic apoptotic signaling pathway; is a positive regulation of intrinsic apoptotic signaling pathway
Regulates: positively regulates intrinsic apoptotic signaling pathway in response to oxidative stress
Child terms with annotated genes: positive regulation of oxidative stress-induced neuron intrinsic apoptotic signaling pathway (1)
